# nimesulide

Organism: Homo sapiens
Source: DSigDB
Evidence: PubChem bioassay activity

Targets (6):
- CYP1A2 (cytochrome P450 family 1 subfamily A member 2)
- CYP2C9 (cytochrome P450 family 2 subfamily C member 9): Potency 3.1623 uM; Potency 10.0 uM
- CFTR (CF transmembrane conductance regulator)
- ABCB1 (ATP binding cassette subfamily B member 1)
- PPARG (peroxisome proliferator activated receptor gamma)
- EHMT2 (euchromatic histone lysine methyltransferase 2): Potency 31.6228 uM
